Organism: Mus musculus
Source: Alliance of Genome Resources curated wild-type expression
Aspect: anatomical structure

Genes expressed here (185):
- Des (desmin): (TS17, immunohistochemistry) PMID:10392718; (TS17, immunohistochemistry) PMID:19712265; 3 more
- Fgf9: (TS15, RNA in situ) PMID:10474167; (TS17, RNA in situ) PMID:10474167
- Kremen1: (TS17, RNA in situ) PMID:11267660
- Itgb1: (TS15, immunohistochemistry) PMID:15366018
- Mrln: (TS17, RNA in situ) PMID:25640239
- Itga4: (TS14, RNA in situ) PMID:15366018; (TS17, immunohistochemistry) PMID:15366018; 3 more
- Acta1: (TS19, RNA in situ) PMID:2211821; (TS17, RNA in situ) PMID:2211821
- Fzd9: (TS17, RNA in situ) PMID:10559494
- Rasl10b: (TS15, RNA in situ) PMID:17984325
- Sgca: (TS20, RNA in situ) PMID:25091331; (TS21, RNA in situ) PMID:25091331
- Stc1: (TS21, immunohistochemistry) PMID:10810309; (TS20, immunohistochemistry) PMID:10810309
- Sox11: (TS15, RNA in situ) PMID:20596238
- Twist1: (TS15, RNA in situ) PMID:8041747; (TS16, RNA in situ) PMID:8041747
- Myf5: (TS17, immunohistochemistry) PMID:17676646; (TS17, RNA in situ) PMID:9664688; 47 more
- Myf6: (TS14, RNA in situ) PMID:35618666; (TS14, RNA in situ) PMID:2045411; 11 more
- Mkx: (TS17, RNA in situ) PMID:16824806
- Itga1: (TS17, RNA in situ) PMID:15366018
- Dach1 (dachshund family transcription factor 1): (TS20, RNA in situ) PMID:10502109; (TS17, RNA in situ) PMID:10502109
- Ate1 (arginyltransferase 1): (TS15, knock-in reporter) PMID:12098698; (TS17, knock-in reporter) PMID:12098698; 1 more
- Mef2a: (TS17, RNA in situ) PMID:8026334
- Tbx2: (TS20, RNA in situ) PMID:8853987; (TS19, RNA in situ) PMID:8853987
- Six1: (TS15, knock-in reporter) PMID:12834866; (TS19, knock-in reporter) PMID:12834866
- Rxrg: (TS19, RNA in situ) PMID:8199055; (TS19, RNA in situ) PMID:9682978; 1 more
- Heyl: (TS17, RNA in situ) PMID:11044625; (TS19, RNA in situ) PMID:11044625
- Itga6: (TS19, immunohistochemistry) PMID:15366018; (TS17, RNA in situ) PMID:15366018; 4 more
- Tead4: (TS15, RNA in situ) PMID:8702974; (TS14, RNA in situ) PMID:8631987; 1 more
- Gabpb1: (TS17, RNA in situ) PMID:15656975; (TS15, RNA in situ) PMID:15656975
- Casp3: (TS18, immunohistochemistry) PMID:28887018
- Tmsb4x: (TS15, RNA in situ) PMID:7739809
- Palmd (palmdelphin): (TS15, RNA in situ) PMID:16765103
- Meg3: (TS20, RNA in situ) PMID:9626496; (TS17, RNA in situ) PMID:9626496; 2 more
- Hmgb1 (high mobility group box 1): (TS17, RNA in situ) PMID:8180479
- Itga7: (TS19, immunohistochemistry) PMID:15366018
- Foxk1: (TS17, immunohistochemistry) PMID:10392718; (TS19, immunohistochemistry) PMID:10392718
- Pdlim7: (TS19, knock-in reporter) PMID:24278323
- Fzd1: (TS19, RNA in situ) PMID:18364260
- Pax7: (TS20, immunohistochemistry) PMID:27993983; (TS16, immunohistochemistry) PMID:15964993
- Gas1: (TS15, RNA in situ) PMID:11231094
- Bex1: (TS20, immunohistochemistry) PMID:26586200; (TS17, immunohistochemistry) PMID:26586200
- Ckb: (TS17, RNA in situ) PMID:1668275; (TS15, RNA in situ) PMID:1668275; 1 more
- Myl1: (TS14, RNA in situ) PMID:9689582; (TS19, RNA in situ) PMID:2211821; 2 more
- Atxn3: (TS15, immunohistochemistry) PMID:20668528; (TS19, immunohistochemistry) PMID:20668528
- Sim1: (TS15, RNA in situ) PMID:21211521
- Musk: (TS20, RNA in situ) PMID:8892231
- Cdkn1a: (TS16, RNA in situ) PMID:7863329
- Lbx1: (TS15, RNA in situ) PMID:8645601; (TS17, RNA in situ) PMID:8645601; 1 more
- Gadd45a: (TS15, RNA in situ) PMID:21843656
- Fgf4: (TS15, RNA in situ) PMID:7684245; (TS15, RNA in situ) PMID:8186145; 8 more
- Rest: (TS19, RNA in situ) PMID:10734093
- Skil: (TS19, RNA in situ) PMID:8834472
- Ano5: (TS17, RNA in situ) PMID:17418107; (TS15, RNA in situ) PMID:17418107; 1 more
- Igf2bp1: (TS20, immunohistochemistry) PMID:9891060
- Lama1: (TS19, immunohistochemistry) PMID:17676646; (TS17, immunohistochemistry) PMID:17676646; 1 more
- Casq1: (TS16, RNA in situ) PMID:9795116
- Gtf2ird1: (TS17, knock-in reporter) PMID:17239664
- Cxcr2: (TS19, immunohistochemistry) PMID:11444905
- Arx: (TS19, immunohistochemistry) PMID:17932502; (TS20, RNA in situ) PMID:17932502; 2 more
- Boc: (TS17, RNA in situ) PMID:11782431
- Twsg1: (TS14, RNA in situ) PMID:11420619
- Foxj3: (TS19, RNA in situ) PMID:15366017; (TS17, RNA in situ) PMID:15366017
- S100a4: (TS21, RNA in situ) PMID:7615639
- Ank1 (ankyrin 1, erythroid): (TS20, RNA in situ) PMID:20142475
- Mstn (myostatin): (TS17, RNA in situ) PMID:9139826
- Mcc: (TS15, RNA in situ) PMID:22016184
- Csrp3: (TS19, RNA in situ) PMID:9382869; (TS16, RNA in situ) PMID:9815145
- Gabpa: (TS15, RNA in situ) PMID:15656975; (TS17, RNA in situ) PMID:15656975
- Tbx3 (T-box 3): (TS19, RNA in situ) PMID:8853987; (TS20, RNA in situ) PMID:8853987
- Id2: (TS16, RNA in situ) PMID:10835421; (TS21, immunohistochemistry) PMID:20059953
- Mymk (myomaker, myoblast fusion factor): (TS17, RNA in situ) PMID:23868259; (TS20, RNA in situ) PMID:23868259; 1 more
- Tle4: (TS17, RNA in situ) PMID:7490078
- Tcf15: (TS15, RNA in situ) PMID:7597044
- Zeb1: (TS15, knock-in reporter) PMID:16598713; (TS19, RNA in situ) PMID:16957952; 2 more
- Dock5: (TS19, immunohistochemistry) PMID:18820033
- Fgf6: (TS15, RNA in situ) PMID:8344469; (TS17, RNA in situ) PMID:8344469; 2 more
- Met: (TS19, RNA in situ) PMID:8408200; (TS21, RNA in situ) PMID:8631159; 1 more
- Gm34220: (TS22, RNA in situ) PMID:26658965
- Fgf8 (fibroblast growth factor 8): (TS15, RNA in situ) PMID:7583127
- Mef2d: (TS17, RNA in situ) PMID:8026334; (TS15, RNA in situ) PMID:8026334; 1 more
- Akt2: (TS19, RNA in situ) PMID:9620559
- Cxcr4: (TS18, immunohistochemistry) PMID:28887018
- Dusp6: (TS15, RNA in situ) PMID:12128234; (TS19, RNA in situ) PMID:12128234
- Foxo1: (TS19, knock-in reporter) PMID:21397048; (TS17, knock-in reporter) PMID:21397048
- Fgf7: (TS17, RNA in situ) PMID:8186145; (TS19, RNA in situ) PMID:8186145; 4 more
- Tnnt3: (TS17, RNA in situ) PMID:10813634
- Fzd8 (frizzled class receptor 8): (TS15, RNA in situ) PMID:10559494; (TS14, RNA in situ) PMID:10559494; 1 more
- Myh7: (TS17, RNA in situ) PMID:2211821; (TS19, RNA in situ) PMID:2211821
- Snai1: (TS17, RNA in situ) PMID:1483390; (TS15, RNA in situ) PMID:9671584
- Rbm24: (TS17, RNA in situ) PMID:25217815; (TS19, immunohistochemistry) PMID:25217815; 2 more
- Myh3: (TS19, RNA in situ) PMID:2211821; (TS19, RNA in situ) PMID:9808779; 2 more
- Tagln (transgelin): (TS15, RNA in situ) PMID:8575061
- Vgll2: (TS19, RNA in situ) PMID:14516696; (TS19, RNA in situ) PMID:12376544; 4 more
- Atoh8: (TS17, RNA in situ) PMID:25578518
- Meis2: (TS19, RNA in situ) PMID:9337137
- Nbl1: (TS18, RNA in situ) PMID:9831647; (TS20, RNA in situ) PMID:9831647
- Vegfb: (TS19, RNA in situ) PMID:10340753; (TS17, immunohistochemistry) PMID:10340753; 3 more
- Mir27b: (TS17, RNA in situ) PMID:19666532
- Rian: (TS17, RNA in situ) PMID:21855964; (TS19, RNA in situ) PMID:21855964
- Pdgfc: (TS15, RNA in situ) PMID:10960785
- Actc1 (actin, alpha, cardiac muscle 1): (TS17, RNA in situ) PMID:2211821; (TS17, RNA in situ) PMID:8186145; 12 more
- Palld: (TS19, RNA in situ) PMID:18924229; (TS17, RNA in situ) PMID:18924229
- Rcor2: (TS19, RNA in situ) PMID:10734093
- Hsp90aa1: (TS15, immunohistochemistry) PMID:12136260
- Flnc (filamin C, gamma): (TS15, RNA in situ) PMID:15910244; (TS14, RNA in situ) PMID:15910244
- Cfl1: (TS19, RNA in situ) PMID:15649475
- Six2: (TS20, immunohistochemistry) PMID:9551859
- Selenon: (TS17, RNA in situ) PMID:19698141
- Csrp1: (TS16, RNA in situ) PMID:9815145; (TS14, RNA in situ) PMID:9815145
- Fgf5: (TS17, RNA in situ) PMID:8344469; (TS20, RNA in situ) PMID:8186145; 4 more
- Ankrd1: (TS17, RNA in situ) PMID:9278441; (TS19, RNA in situ) PMID:9382869
- Col6a1: (TS17, RNA in situ) PMID:8853993
- Mir1a-1: (TS15, RNA in situ) PMID:20558326; (TS17, RNA in situ) PMID:20558326
- Ywhae: (TS15, RNA in situ) PMID:7750640
- En1: (TS19, RNA in situ) PMID:28807781
- Hoxa5: (TS20, immunohistochemistry) PMID:33732701
- Acta2: (TS15, RNA in situ) PMID:8575061; (TS21, RNA in situ) PMID:8575061; 3 more
- Hbegf: (TS15, RNA in situ) PMID:15533812
- Lgals1: (TS17, immunohistochemistry) PMID:19712265; (TS15, RNA in situ) PMID:19712265; 1 more
- Sln (sarcolipin): (TS17, RNA in situ) PMID:25640239
- Tmod1: (TS20, knock-in reporter) PMID:25721257
- Spred2: (TS19, knock-in reporter) PMID:20882678
- Hck: (TS19, immunohistochemistry)
- Pax3: (TS20, immunohistochemistry) PMID:22315423; (TS17, RNA in situ) PMID:15162501; 4 more
- Cdh2: (TS17, RNA in situ) PMID:8404540
- Tead1: (TS17, immunohistochemistry) PMID:19004856
- Serpinh1: (TS17, immunohistochemistry) PMID:9880238
- Nes: (TS17, RNA in situ) PMID:7720210; (TS17, immunohistochemistry) PMID:10392718; 2 more
- Dock1: (TS19, RNA in situ) PMID:18820033; (TS19, immunohistochemistry) PMID:18820033
- Eno3: (TS15, RNA in situ) PMID:1525038; (TS19, RNA in situ) PMID:1525038; 2 more
- Gadd45g: (TS17, RNA in situ) PMID:21843656
- Mylpf: (TS20, RNA in situ) PMID:8076526; (TS15, RNA in situ) PMID:8076526; 1 more
- Prickle1: (TS17, RNA in situ) PMID:14516664
- Sox4: (TS15, RNA in situ) PMID:20596238
- Fgfr4: (TS15, RNA in situ) PMID:1723680; (TS21, RNA in situ) PMID:9771645
- Fn1: (TS17, immunohistochemistry) PMID:26845241; (TS19, immunohistochemistry) PMID:26845241; 1 more
- Stra6: (TS19, RNA in situ) PMID:9203140
- Notch3: (TS19, RNA in situ) PMID:15882997
- Rdh5: (TS18, RNA in situ) PMID:9539749
- Plpp3: (TS20, RNA in situ) PMID:19123136; (TS20, knock-in reporter) PMID:19123136
- Id3: (TS19, RNA in situ) PMID:8853903; (TS17, RNA in situ) PMID:8853903
- Lmcd1: (TS15, RNA in situ) PMID:14516664; (TS17, RNA in situ) PMID:14516664
- Bin1: (TS17, RNA in situ) PMID:19633357; (TS17, immunohistochemistry) PMID:10036185
- Mtss1 (MTSS I-BAR domain containing 1): (TS19, RNA in situ) PMID:12482861
- Slk: (TS20, knock-in reporter) PMID:24868594
- Meox2: (TS19, RNA in situ) PMID:9118475
- Zeb2: (TS19, RNA in situ) PMID:16957952; (TS17, RNA in situ) PMID:16957952
- Mki67: (TS20, immunohistochemistry) PMID:27993983
- Myod1 (myogenic differentiation 1): (TS20, immunohistochemistry) PMID:27993983; (TS20, immunohistochemistry) PMID:22315423; 37 more
- Mir1a-2: (TS15, RNA in situ) PMID:20558326; (TS17, RNA in situ) PMID:20558326
- Cryab: (TS19, RNA in situ) PMID:8989522; (TS20, RNA in situ) PMID:8989522
- Myog: (TS21, RNA in situ) PMID:17418107; (TS21, RNA in situ) PMID:2045411; 60 more
- Mef2b (myocyte enhancer factor 2B): (TS14, RNA in situ) PMID:8668199; (TS15, RNA in situ) PMID:8668199; 1 more
- Cfl2: (TS17, RNA in situ) PMID:10813634
- Myh4: (TS20, immunohistochemistry) PMID:33732701
- Atp1a2: (TS17, RNA in situ) PMID:8203495
- Hic1: (TS19, RNA in situ) PMID:10072440
- Ncam1 (neural cell adhesion molecule 1): (TS17, RNA in situ) PMID:1421527; (TS19, RNA in situ) PMID:1421527; 1 more
- Rb1: (TS21, RNA in situ) PMID:9150384; (TS17, RNA in situ) PMID:9150384; 2 more
- Zfp704: (TS19, knock-in reporter) PMID:17693064
- Myh8: (TS17, RNA in situ) PMID:2211821; (TS19, RNA in situ) PMID:2211821
- Dpp9: (TS18, RNA in situ) PMID:28887018; (TS18, immunohistochemistry) PMID:28887018
- Cmklr1: (TS15, immunohistochemistry) PMID:19996735
- Ankrd2: (TS19, RNA in situ) PMID:20059953; (TS17, RNA in situ) PMID:20059953
- Dpp8: (TS18, immunohistochemistry) PMID:28887018
- Srf: (TS17, immunohistochemistry) PMID:9799237; (TS19, RNA in situ) PMID:9218459
- Mef2c: (TS15, RNA in situ) PMID:8026334; (TS14, RNA in situ) PMID:8026334; 1 more
- Ebf2: (TS19, RNA in situ) PMID:11944980; (TS20, immunohistochemistry) PMID:33732701
- Dag1: (TS17, immunohistochemistry) PMID:17676646; (TS15, immunohistochemistry) PMID:17676646; 1 more
- Klhl41: (TS17, RNA in situ) PMID:28826497; (TS15, RNA in situ) PMID:22562206
- Sox12: (TS15, RNA in situ) PMID:20596238
- Erbb3: (TS19, RNA in situ) PMID:17960183; (TS17, RNA in situ) PMID:11156606; 1 more
- Ryr1: (TS15, RNA in situ) PMID:9986730; (TS17, RNA in situ) PMID:9986730
- Sin3a: (TS19, RNA in situ) PMID:10734093
- Cdh15: (TS18, immunohistochemistry) PMID:7881128; (TS17, immunohistochemistry) PMID:7881128; 11 more
- Or52e19b: (TS15, immunohistochemistry) PMID:26116001
- Synpo2l: (TS17, RNA in situ) PMID:20215401; (TS16, RNA in situ) PMID:20215401
- Yap1: (TS17, immunohistochemistry) PMID:19004856
- Ascl2: (TS20, immunohistochemistry) PMID:27993983
- Pdgfa: (TS19, RNA in situ) PMID:32768399
- Sox8: (TS20, RNA in situ) PMID:11564878; (TS19, knock-in reporter) PMID:11564878; 1 more
- Myl4: (TS17, RNA in situ) PMID:2211821; (TS19, RNA in situ) PMID:2211821
- Mafa: (TS20, RNA in situ) PMID:14680841
- Hey1: (TS19, RNA in situ) PMID:10415358
- Itga5: (TS17, RNA in situ) PMID:15366018; (TS15, RNA in situ) PMID:15366018
- Pitx2: (TS17, RNA in situ) PMID:9539779
- Adgrg6: (TS17, knock-in reporter) PMID:21124978

Further genes annotated to more specific terms (28):
Actn2, Actn3, Acvr2a, Adss1, Bcor, Cdkn1b, Dll1, Dmd, Efna3, Egln3, Flrt3, Hacd1, Hdac9, Hipk3, Ippk, Myot, Nfix, Popdc2, Rbp7, Rflna, Rflnb, Rock2, Sparcl1, Synm, Tes,
Trps1, Vgll3, Yaf2

Structure: myotome
Identifier: EMAPA:32841
Parent terms: part of dermomyotome
Child terms with annotated genes: occipital myotome (6); trunk myotome (44); tail myotome (1)
